PHA-767491
Homo sapiens, Probes & Drugs

Targets (72):
- ROCK2 (Rho associated coiled-coil containing protein kinase 2): biochemical pActivity 7.3
- ROCK1 (Rho associated coiled-coil containing protein kinase 1): biochemical pActivity 7.0
- STK17A (serine/threonine kinase 17a): biochemical pActivity 7.2
- PKN2 (protein kinase N2): biochemical pActivity 8.1; cellular pActivity 5.32
- MAPK1 (mitogen-activated protein kinase 1): biochemical pActivity 5.6
- IRAK4 (interleukin 1 receptor associated kinase 4): biochemical pActivity 5.1
- AKT1 (AKT serine/threonine kinase 1): biochemical pActivity 5.3
- SGK2 (serum/glucocorticoid regulated kinase 2): biochemical pActivity 5.3
- MKNK1 (MAPK interacting serine/threonine kinase 1): biochemical pActivity 5.57
- MAPK13 (mitogen-activated protein kinase 13): biochemical pActivity 7.1
- ACVR1 (activin A receptor type 1): biochemical pActivity 6.0
- CDK1 (cyclin dependent kinase 1): biochemical pActivity 6.6
- RPS6KA3 (ribosomal protein S6 kinase A3): biochemical pActivity 5.7
- JAK3 (Janus kinase 3): biochemical pActivity 5.6
- GSK3A (glycogen synthase kinase 3 alpha): biochemical pActivity 7.2
- SLK (STE20 like kinase): biochemical pActivity 5.2
- CLK2 (CDC like kinase 2): biochemical pActivity 6.6
- PRKACA (protein kinase cAMP-activated catalytic subunit alpha): biochemical pActivity 5.7
- HIPK2 (homeodomain interacting protein kinase 2): biochemical pActivity 6.7
- PASK (PAS domain containing serine/threonine kinase): biochemical pActivity 6.6
- CDC42BPA (CDC42 binding protein kinase alpha): biochemical pActivity 5.3
- CDK8 (cyclin dependent kinase 8): biochemical pActivity 8.0
- DYRK1B (dual specificity tyrosine phosphorylation regulated kinase 1B): biochemical pActivity 8.0
- CSNK2A1 (casein kinase 2 alpha 1): biochemical pActivity 5.5
- DYRK1A (dual specificity tyrosine phosphorylation regulated kinase 1A): biochemical pActivity 7.7
- PRKG1 (protein kinase cGMP-dependent 1): biochemical pActivity 7.7
- IRAK1 (interleukin 1 receptor associated kinase 1): biochemical pActivity 7.1
- CDK9 (cyclin dependent kinase 9): biochemical pActivity 7.47
- PRKCD (protein kinase C delta): biochemical pActivity 6.2
- GSK3B (glycogen synthase kinase 3 beta): biochemical pActivity 7.03
- PLK3 (polo like kinase 3): biochemical pActivity 6.3
- PRKG2 (protein kinase cGMP-dependent 2): biochemical pActivity 7.1
- MAPKAPK2 (MAPK activated protein kinase 2): inhibitor; biochemical pActivity 6.77
- PLK1 (polo like kinase 1): biochemical pActivity 5.76
- MAPKAPK5 (MAPK activated protein kinase 5): biochemical pActivity 6.3
- CHEK2 (checkpoint kinase 2): biochemical pActivity 5.96
- PKN1 (protein kinase N1): biochemical pActivity 6.67
- BRSK1 (BR serine/threonine kinase 1): biochemical pActivity 6.0
- CSNK1D (casein kinase 1 delta): biochemical pActivity 7.3
- MAP4K2 (mitogen-activated protein kinase kinase kinase kinase 2): biochemical pActivity 5.9
- CSNK1G3 (casein kinase 1 gamma 3): biochemical pActivity 6.8
- HIPK4 (homeodomain interacting protein kinase 4): biochemical pActivity 6.2
- CSNK1G2 (casein kinase 1 gamma 2): biochemical pActivity 7.2
- MAPKAPK3 (MAPK activated protein kinase 3): biochemical pActivity 4.24
- DAPK3 (death associated protein kinase 3): biochemical pActivity 7.2
- MKNK2 (MAPK interacting serine/threonine kinase 2): biochemical pActivity 6.58
- MINK1 (misshapen like kinase 1): biochemical pActivity 6.3
- PRKD2 (protein kinase D2): biochemical pActivity 6.2
- CDK2 (cyclin dependent kinase 2): biochemical pActivity 6.56
- PRKD3 (protein kinase D3): biochemical pActivity 6.1
- CDC7 (cell division cycle 7): modulator; biochemical pActivity 8.0
- PBK (PDZ binding kinase): biochemical pActivity 6.3
- PIM3 (Pim-3 proto-oncogene, serine/threonine kinase): biochemical pActivity 5.8
- RPS6KA4 (ribosomal protein S6 kinase A4): inhibitor; biochemical pActivity 5.52
- MAPK12 (mitogen-activated protein kinase 12): biochemical pActivity 7.5
- CLK4 (CDC like kinase 4): biochemical pActivity 8.4
- NEK4 (NIMA related kinase 4): biochemical pActivity 5.9
- TAOK1 (TAO kinase 1): biochemical pActivity 5.6
- CDK7 (cyclin dependent kinase 7): biochemical pActivity 8.0
- PLK4 (polo like kinase 4): biochemical pActivity 6.1
- PRKCZ (protein kinase C zeta): biochemical pActivity 5.7
- PRKCQ (protein kinase C theta): biochemical pActivity 7.4
- LRRK2 (leucine rich repeat kinase 2): biochemical pActivity 6.1
- MARK2 (microtubule affinity regulating kinase 2): biochemical pActivity 5.5
- DYRK4 (dual specificity tyrosine phosphorylation regulated kinase 4): biochemical pActivity 6.7
- RPS6KA5 (ribosomal protein S6 kinase A5): biochemical pActivity 5.82
- PRKX (protein kinase cAMP-dependent X-linked catalytic subunit): biochemical pActivity 6.2
- DYRK3 (dual specificity tyrosine phosphorylation regulated kinase 3): biochemical pActivity 7.3
- RPS6KB1 (ribosomal protein S6 kinase B1): biochemical pActivity 5.7
- CSNK1G1 (casein kinase 1 gamma 1): biochemical pActivity 6.6
- CSNK1A1 (casein kinase 1 alpha 1): biochemical pActivity 7.5
- CDK5 (cyclin dependent kinase 5): biochemical pActivity 6.52
